# AUGCCUU

Organism: Mus musculus
Source: miEAA, miRBase Seed family mature

microRNAs (3):
mmu-miR-532-5p, mmu-miR-6339, mmu-miR-6386
